Scolopendra dehaani: curated Gene Ontology annotations
Source: UniProt-GOA
Evidence codes: EXP inferred from experiment

extracellular region (cellular component, GO:0005576)
- P0DPW9 (Kappa-scoloptoxin(04)-Ssd1a): located in, EXP PMID:23148443
- P0DPU1 (Scoloptoxin SSD976): located in, EXP PMID:23148443
- P0DPU0 (Scoloptoxin SSD552): located in, EXP PMID:23148443
- P0DPZ2 (Kappa-scoloptoxin(10)-Ssd1a): located in, EXP PMID:23148443
- P0DPV5 (U-scoloptoxin(15)-Ssd3b): located in, EXP PMID:23148443
- P0DPV2 (Scoloptoxin SSD558): located in, EXP PMID:23148443
- P0DPU5 (Scoloptoxin SSD346): located in, EXP PMID:23148443
- P0DQC1 (Kappa-scoloptoxin(15)-Ssd2a): located in, EXP PMID:23148443
- P0DPT7 (Phospholipase A2 SSD387): located in, EXP PMID:23148443
- P0DPU8 (U-scoloptoxin(05)-Ssd1a): located in, EXP PMID:23148443
- P0DPT6 (Omega-scoloptoxin(15)-Ssd3c): located in, EXP PMID:23148443
- P0DQB8 (Mu-scoloptoxin(15)-Ssd1a): located in, EXP PMID:23148443
- P0DPU4 (U-scoloptoxin(11)-Ssd2a): located in, EXP PMID:23148443
- P0DPU3 (Scoloptoxin SSD14): located in, EXP PMID:23148443
- P0DPV1 (U-scoloptoxin(10)-Ssd2a): located in, EXP PMID:23148443
- P0DPV3 (U-scoloptoxin(03)-Ssd1b): located in, EXP PMID:23148443
- A0A0R4I951 (Kappa-scoloptoxin(03)-Ssd1a): located in, EXP PMID:23148443
- P0DQE1 (U-scoloptoxin(16)-Ssd1a): located in, EXP PMID:23148443
- P0DPU7 (Scoloptoxin SSD996): located in, EXP PMID:23148443
- P0DPV0 (Omega-scoloptoxin(10)-Ssd1b): located in, EXP PMID:23148443
- P0DPT9 (Phospholipase A2 SSD1043): located in, EXP PMID:23148443
- P0DQA3 (Kappa-scoloptoxin(11)-Ss1a): located in, EXP PMID:23148443
- P0DPV6 (Kappa-scoloptoxin(15)-Ssd3a): located in, EXP PMID:23148443
- P0DPU2 (Scoloptoxin SSD43): located in, EXP PMID:23148443
- P0DPV4 (Kappa-scoloptoxin(04)-Ssd1b): located in, EXP PMID:23148443
- P0DQA5 (U-scoloptoxin(11)-Ssd3a): located in, EXP PMID:23148443
- P0DQA4 (Kappa-scoloptoxin(11)-Ssd1b): located in, EXP PMID:23148443
- P0DPT8 (Phospholipase A2): located in, EXP PMID:23148443
- P0DPU6 (Scoloptoxin SSD20): located in, EXP PMID:23148443

A2-type glycerophospholipase activity (molecular function, GO:0004623)
- P0DPT7: enables, EXP PMID:23148443
- P0DPT8: enables, EXP PMID:23148443
